# photoreceptor disc membrane

Organism: Mus musculus
Source: Gene Ontology annotations
Aspect: cellular component
Evidence codes: IDA direct assay; IEA electronic annotation; ISO sequence orthology; ISS sequence or structural similarity

Stack of disc membranes located inside a photoreceptor outer segment, and containing densely packed molecules of photoreceptor proteins that traverse the lipid bilayer. Disc membranes arise as evaginations of the ciliary membrane during the development of the outer segment and may or may not remain contiguous with the ciliary membrane.

Genes annotated directly (3):
- Rho (rhodopsin): located in, ISS; IEA; ISO
- Sptbn5 (spectrin beta, non-erythrocytic 5): located in, IEA; ISO PMID:23704327
- Pcdhb16 (protocadherin beta 16): located in, IDA PMID:18279309

Further genes annotated to more specific terms (11):
- Rgs9 (regulator of G-protein signaling 9)
- Gucy2e (guanylate cyclase 2e)
- Pde6b (phosphodiesterase 6B, cGMP, rod receptor, beta polypeptide)
- Pde6a (phosphodiesterase 6A, cGMP-specific, rod, alpha)
- Opn1mw (opsin 1 (cone pigments), medium-wave-sensitive (color blindness, deutan))
- Gucy2f (guanylate cyclase 2f)
- Opn1sw (opsin 1 (cone pigments), short-wave-sensitive (color blindness, tritan))
- Pde6c (phosphodiesterase 6C, cGMP specific, cone, alpha prime)
- Abca4 (ATP-binding cassette, sub-family A member 4)
- Gnat2 (G protein subunit alpha transducin 2)
- Pde6h (phosphodiesterase 6H, cGMP-specific, cone, gamma)

Identifier: GO:0097381
Parent terms: is a organelle membrane; part of photoreceptor outer segment
Child terms with annotated genes: cone photoreceptor disc membrane (5); rod photoreceptor disc membrane (7)
